TGIF2 (TGFB induced factor homeobox 2)
Homo sapiens, TransmiR v3, ChIP-seq

Level 1: binding at a predicted promoter (24):
hsa-mir-885, hsa-mir-3128, hsa-mir-11401, hsa-mir-3691, hsa-mir-564, hsa-mir-616, hsa-mir-4466, hsa-mir-3912, hsa-mir-7161, hsa-mir-6806, hsa-mir-5093, hsa-mir-4793, hsa-mir-486-1, hsa-mir-6859-2, hsa-mir-153-1, hsa-mir-7-3, hsa-mir-1302-3, hsa-mir-548f-3, hsa-mir-12136, hsa-mir-6834, hsa-mir-422a, hsa-mir-4660, hsa-mir-635, hsa-mir-6753

Level 2: binding at a promoter supported by high-throughput data (24):
- hsa-mir-1253
- hsa-mir-1307
- hsa-mir-301a
- hsa-mir-3130-2
- hsa-mir-3146
- hsa-mir-3157
- hsa-mir-3163
- hsa-mir-3680-1
- hsa-mir-3939
- hsa-mir-4485
- hsa-mir-454
- hsa-mir-4727
- hsa-mir-4742
- hsa-mir-5591
- hsa-mir-588
- hsa-mir-6124
- hsa-mir-636
- hsa-mir-6516
- hsa-mir-6726
- hsa-mir-6759
- hsa-mir-6768
- hsa-mir-6783
- hsa-mir-6851
- hsa-mir-6873
